Organism: Mus musculus
Source: Alliance of Genome Resources disease annotations
Evidence codes: TAS traceable author statement

Shown not to apply (1):
- Samd9l (sterile alpha motif domain containing 9-like): not implicated, TAS (Samd9l<tm1Homy>) PMID:22716256

Disease: normophosphatemic familial tumoral calcinosis
A calcinosis that is characterized by massive periarticular, and seldom visceral, deposition of calcified tumors.
Identifier: DOID:0080170
Synonyms: NFTC; tumoral calcinosis with normophosphatemia
Parent terms: is a calcinosis
